Set: amnion
Species: Homo sapiens
Database: Harmonizome dataset TISSUES Curated Tissue Protein Expression Evidence Scores
Description: A thin, tough, membranous sac that encloses the embryo or fetus of a mammal, bird, or reptile. It is filled with a serous fluid in which the embryo is suspended. (BRENDA Tissue and Enzyme Source Ontology, BTO_0000065)
Set type: tissue
Association: protein-tissue associations by integrating evidence from manual literature curation
Measurement: association by literature curation

Genes (7):
- SFTPD (surfactant protein D)
- IGFBP1 (insulin like growth factor binding protein 1)
- PAEP (progestagen associated endometrial protein)
- DLK1 (delta like non-canonical Notch ligand 1)
- NPM1 (nucleophosmin 1)
- PTGDS (prostaglandin D2 synthase)
- DMD (dystrophin)
